Weill-Marchesani syndrome 2
Danio rerio, Alliance of Genome Resources disease annotations

A Weill-Marchesani syndrome that has material basis in heterozygous mutation in the FBN1 gene on chromosome 15q21.

Identifier: DOID:0061274
Synonyms: GEMMS; GEMSS Syndrome; Glaucoma, Ectopia, Microspherophakia, Stiff joints, Short stature syndrome; Glaucoma-Lens Ectopia-Microspherophakia-Stiffness-Shortness Syndrome; WEILL-MARCHESANI SYNDROME 2, DOMINANT; Weill Marchesani syndrome, autosomal dominant
Parent terms: is a Weill-Marchesani syndrome; is a autosomal dominant disease; is a glaucoma; is a arthropathy; is a Ectopia Lentis; is a Growth Disorders
Evidence codes: IEA electronic annotation

Associated genes (1):
- fbn1 (fibrillin 1): implicated via orthology, IEA based on FBN1 (Hsa)
